# negative regulation of calcium ion import across plasma membrane

Organism: Schizosaccharomyces pombe
Source: Gene Ontology annotations
Aspect: biological process
Evidence codes: IMP mutant phenotype

Any process that stops, prevents or reduces the frequency, rate or extent of calcium ion import across plasma membrane.

Genes annotated directly (2):
- ppb1 (calcium-dependent serine/threonine protein phosphatase calcineurin catalytic subunit Ppb1): involved in, IMP PMID:21811607
- ncs1 (calcium-binding protein): involved in, IMP PMID:20018864

Identifier: GO:1905949
Synonyms: down regulation of calcium ion import across plasma membrane; down-regulation of calcium ion import across plasma membrane; downregulation of calcium ion import across plasma membrane
Parent terms: is a negative regulation of calcium ion import; is a negative regulation of calcium ion transmembrane transport; is a regulation of calcium ion import across plasma membrane
Regulates: negatively regulates calcium ion import across plasma membrane
